PMC8168470-Table 5.xlsx-Casp-4 GSDMD up-GSE116347MC38
Homo sapiens, Enrichr library Rummagene signatures

Study: PMC8168470, GSE116347
Set type: gene sets mined from supplementary tables of open-access papers
Resource: https://rummagene.com/

Labelled up (38):
LDLR HCLS1 LMNA ICAM1 PDIA4 NAMPT FABP5P3 TIMP2 ASAH1 BID FGL2 NCF2 CAPG FABP5 UPP1 STX7 GRN FLNB ERO1A PGM2 P4HA1 STAT1 CD14 LYN SNX2
GALK1 ALDOC CASP3 ANXA4 GSTO1 PLOD3 AACS RENBP ECM1 EEA1 RHOC MMP9 SRC
